Gene set: sterol biosynthetic process (GO:0016126)
Species: Drosophila melanogaster
Database: FlyEnrichr library GO Biological Process 2018
Set type: genes annotated to a Gene Ontology biological process

Genes (22):
- Mvk (Mevalonate kinase)
- woc (without children)
- phtm (phantom)
- Marf (Mitochondrial assembly regulatory factor)
- sad (shadow)
- spok (spookier)
- CG1998 (uncharacterized protein)
- CG11162 (uncharacterized protein)
- Acat2 (Acetyl-CoA acetyltransferase 2)
- dib (disembodied)
- spo (spook)
- Pmvk (Phosphomevalonate kinase)
- LBR (Lamin B receptor)
- sro (shroud)
- Hmgcr (HMG Coenzyme A reductase)
- CG17270 (uncharacterized protein)
- Mtpbeta (Mitochondrial trifunctional protein beta subunit)
- ecd (ecdysoneless)
- mld (molting defective)
- foxo (forkhead box, sub-group O)
- Cyp6t3 (Cytochrome P450 6t3)
- usp (ultraspiracle)
